Organism: Mus musculus
Source: miEAA, GO Annotations indirect mature

microRNAs (4):
mmu-miR-301b-3p, mmu-miR-19b-3p, mmu-miR-9-5p, mmu-miR-26a-5p

microRNA set: postsynaptic endocytic zone (GO:0098843)
